# negative regulation of interleukin-12 production

Organism: Gallus gallus
Source: Gene Ontology annotations
Aspect: biological process
Evidence codes: IEA electronic annotation

Any process that stops, prevents, or reduces the frequency, rate, or extent of interleukin-12 production.

Genes annotated directly: involved in, IEA (4):
CMKLR1, THBS1, C1QBP, PIBF1

Identifier: GO:0032695
Synonyms: down regulation of interleukin-12 production; down-regulation of interleukin-12 production; downregulation of interleukin-12 production; negative regulation of IL-12 production
Parent terms: is a negative regulation of cytokine production; is a regulation of interleukin-12 production
Regulates: negatively regulates interleukin-12 production
